Organism: Homo sapiens
Source: Enrichr library BioPlex 2017
Set type: proteins that physically interact with the named protein or belong to its complex
Resource: http://bioplex.hms.harvard.edu/

Genes (15):
- DAAM2 (dishevelled associated activator of morphogenesis 2)
- ARHGEF12 (Rho guanine nucleotide exchange factor 12)
- ACTR10 (actin related protein 10)
- CTSA (cathepsin A)
- RHOA (ras homolog family member A)
- ARHGEF11 (Rho guanine nucleotide exchange factor 11)
- GLB1 (galactosidase beta 1)
- RTKN2 (rhotekin 2)
- DIAPH1 (diaphanous related formin 1)
- ARHGEF1 (Rho guanine nucleotide exchange factor 1)
- ZMYM4 (zinc finger MYM-type containing 4)
- RTKN (rhotekin)
- C1orf198 (chromosome 1 open reading frame 198)
- RAP1GDS1 (Rap1 GTPase-GDP dissociation stimulator 1)
- DAAM1 (dishevelled associated activator of morphogenesis 1)

Gene set: RHOC
